Organism: Homo sapiens
Source: GenCC gene-disease validity submissions

Genes (1):
- CYP26C1 (cytochrome P450 family 26 subfamily C member 1): limited (autosomal recessive, Ambry Genetics); strong (autosomal recessive, Labcorp Genetics (formerly Invitae)) PMID:17067568 PMID:23161670; supportive (autosomal recessive, Orphanet) PMID:23161670

Disease: focal facial dermal dysplasia type IV
Identifier: MONDO:0013997
